microRNA set: tolerance induction (GO:0002507)
Species: Homo sapiens
Database: miEAA, GO Annotations indirect mature

microRNAs (2):
- hsa-miR-335-5p
- hsa-let-7a-5p
